Organism: Homo sapiens
Source: TISSUES (Jensen lab), knowledge channel; confidence from 1 to 5
Aspect: BrendaTissueOBO

Genes annotated directly (1):
- KRT9 (keratin 9): confidence 4, UniProtKB-RC

Term: hindlimb
Either of two extremities of four-footed non-primate land animals. It usually consists of a femur, tibia and fibula, tarsals, metatarsals, and toes.
Identifier: BTO:0002345
Parent terms: is a limb
Child terms with annotated genes: leg (1)
